Organism: Homo sapiens
Source: Enrichr library ARCHS4 TFs Coexp
Set type: genes whose expression correlates most with the named gene across public RNA-seq samples
Resource: http://amp.pharm.mssm.edu/archs4

Genes (299):
CALR3, RP11-402G3.5, ACTL7A, CCNY, NSUN4, ADAM6, SPATA31C1, C16orf82, ZBTB47, TEX38, CLK2P1, GOLGA6L6, CTAGE1, SPEM2, CCDC196, OXCT2P1, LMNTD2, SPATA31F2P, DUSP21, SPATA31E1, OR2H1, FAM153A, TMPRSS4, GGN, RP11-24M17.5,
SORBS3, TMCO5A, SPATC1, GIGYF2, GARIN3, PRSS58, SPATA31A3, CCDC187, DNAJC4, BOD1L2, RP4-816N1.8, RP11-244K5.6, CBY2, TEKT5, TRIM42, NT5DC4, TBC1D29P, RP13-254B10.1, TEX44, PHF7, RP11-98J23.1, CFAP144P1, DNAJB8, SPATA31C2, SPATA31A5,
SLC35G6, CST13P, RGPD3, FAM238B, RP11-266L9.3, P4HA2, ZMYND15, H1-9P, PPP1R2C, RP11-91K8.4, CCDC185, ODF1, ASPDH, SPATA31D4, ADAP1, SPATA31F1, CTA-246H3.8, TBC1D3G, SH3GL3, RP11-798K23.3, TBC1D3B, ZNF628, HCN4, RNF133, SUMO1P1,
GARIN1B, SLC6A10P, TMEM191B, GOLGA6L3P, RP11-100G15.12, TPD52L3, AKAP1, RP5-860F19.8, TRIM17, RP11-104H15.12, TSSK1B, RP11-727F15.14, TBC1D3P1, TBC1D3P2, SPATA31D5P, GOLGA2P6, C22orf46P, FSCN1P1, TBC1D26, AC000095.12, NPIPB4, CPAP, C21orf140, RP11-486O13.5, RP11-457D20.2,
ZDHHC19, C20orf141, KIF2B, PRM1, CLPB, CDK11A, DRICH1, CTB-134H23.2, BPIFA3, PROCA1, ACKR5, GOLGA6C, RP11-527L4.9, GOLGA8F, SMKR1, RP11-261C10.7, C10orf120, TBC1D28, FNDC8, SPANXN2, SPATA31D3, RTP5, FUNDC2P2, TNP2, GOLGA6L10,
TMEM63B, PRM3, TBC1D3, PRR30, SPEM1, PGK2, TSPAN16, IQCF4P, MYH7B, HOMER2P2, C11orf42, CCDC9, GOLGA8K, AGAP13P, MTRNR2L11, SPPL2C, UBE2U, RP11-1023L17.2, ACSBG2, RP11-974F13.5, DNAJB3P, RP11-483E23.2, SPZ1, PLCZ1, GARIN6,
ST6GALNAC2, NEFHP1, GOLGA6L22, TCP11, SMCP, CYP11B1, RP11-404K5.2, SPACA4, CABS1, NUPR2, TP53TG5, GOLGA8O, GOLGA6D, RP11-249L12.1, NT5C1B, CH507-42P11.2, EVX1, GOLGA6L4, ODF2, RNASEH1P2, MS4A14, RP11-147L13.7, GARIN4, SRRM5, GOLGA6L5P,
SLFNL1, MROH7, LRRC74A, CTD-2008P7.6, CSNK1G2, TSKS, GTF2IP20, NPIPB6, TMEM191C, AXDND1, MROH5, CCDC54, RP11-823P9.3, ZSWIM9, RP11-160C18.2, CCDC63, RP11-566K19.5, TTC7A, GOLGA8T, LELP1, FOXO6, FCN1, GARIN5B, RP11-274B21.2, C16orf78,
GOLGA6L17P, RAD21L1, OR7E101P, RP11-403F21.4, DCAF1, ACTRT2, SPDYE10, TSSK3, ANKRD53, SPATA31A1, HNRNPLP2, RP11-1379J22.7, POU2AF1, FBRS, ETNK2, TBATA, ANKRD30BP3, AL121578.7, HLA-F, TMCO5B, HOMER2P1, GARIN1A, GARIN2, HDAC11, GTF2IP12,
FAM187B, AC130709.1, LOXHD1, GOLGA2P9, TSSK2, C3orf22, SAXO1, VN1R32P, ELOA2, TEX55, CAPZA3, TPPP2, GOLGA6L7, ZNF646, EVX2, UBL4B, RNF148, AC004987.9, RNF151, RP11-848G14.5, RP11-384K6.6, SPATA32, SOX30, U51561.1, GOLGA8G,
PHF1, FAM90A1, EIF4BP8, GTSF1L, PRSS37, HSPA1L, SPATA31D1, AC005077.14, UBQLNL, SPATA3, TXNDC2, RP11-632K20.6, CCDC188, MARCHF10, CCDC136, GOLGA6L2, RP11-526D8.7, CIMAP1D, TMEM191A, TESK1, C2orf78, RP11-360D2.1, UBQLN3, FBXO39, OXCT2,
RARA, OR7E156P, TSSK6, PCSK4, AP2A1, C10orf62, FSCB, PRM2, TEX56P, H1-7, FBXW5, MEX3B, ACTL7B, STPG3, RP11-114H24.2, C20orf173, RP11-578F21.4, SEPTIN4, TTLL8, RP11-294C11.11, TNP1, RGS22, GOLGA6B, CRISP2

Set: ZNF513 human tf ARCHS4 coexpression
